VPS13A-related neurodegenerative disease
Homo sapiens, GenCC gene-disease validity submissions

Identifier: MONDO:0008695

Genes (1):
- VPS13A (vacuolar protein sorting 13 homolog A): definitive (autosomal recessive, Ambry Genetics); strong (autosomal recessive, Genomics England PanelApp); strong (autosomal recessive, Labcorp Genetics (formerly Invitae)) PMID:12404112 PMID:21598378; supportive (autosomal recessive, Orphanet) PMID:20301561; 2 more
